Organism: Mus musculus
Source: miEAA, GO Annotations indirect mature

microRNAs (225):
mmu-miR-3110-5p, mmu-miR-19b-3p, mmu-miR-743a-3p, mmu-miR-683, mmu-miR-135a-5p, mmu-miR-484, mmu-miR-452-3p, mmu-miR-876-5p, mmu-miR-466f-3p, mmu-miR-23a-3p, mmu-miR-342-3p, mmu-miR-466o-3p, mmu-miR-297a-5p, mmu-miR-344b-3p, mmu-miR-135b-5p, mmu-miR-410-3p, mmu-miR-3089-5p, mmu-miR-1194, mmu-miR-324-5p, mmu-miR-5110, mmu-miR-466l-3p, mmu-miR-1897-5p, mmu-miR-409-5p, mmu-miR-181c-5p, mmu-miR-3971,
mmu-miR-124-3p, mmu-miR-207, mmu-miR-590-3p, mmu-miR-7214-5p, mmu-miR-7b-5p, mmu-miR-451a, mmu-miR-195a-5p, mmu-miR-674-5p, mmu-miR-669e-5p, mmu-miR-449b, mmu-miR-3572-3p, mmu-miR-323-5p, mmu-miR-1a-3p, mmu-miR-204-5p, mmu-miR-501-5p, mmu-miR-335-3p, mmu-miR-540-3p, mmu-miR-17-5p, mmu-miR-1192, mmu-miR-669h-3p, mmu-miR-34b-5p, mmu-miR-760-5p, mmu-miR-669f-3p, mmu-miR-574-5p, mmu-miR-3473c,
mmu-miR-344c-3p, mmu-miR-673-3p, mmu-miR-339-5p, mmu-miR-298-5p, mmu-miR-883a-5p, mmu-miR-297b-5p, mmu-miR-466e-5p, mmu-miR-3087-3p, mmu-miR-532-3p, mmu-miR-431-5p, mmu-miR-697, mmu-miR-210-3p, mmu-miR-804, mmu-miR-544-5p, mmu-miR-145a-5p, mmu-miR-23b-3p, mmu-miR-129-5p, mmu-miR-200a-3p, mmu-miR-875-3p, mmu-miR-1938, mmu-miR-466i-3p, mmu-miR-10a-5p, mmu-miR-669n, mmu-miR-3098-3p, mmu-miR-3060-3p,
mmu-miR-511-3p, mmu-miR-377-3p, mmu-miR-290a-5p, mmu-miR-3097-3p, mmu-miR-743b-3p, mmu-miR-1264-3p, mmu-miR-136-5p, mmu-miR-615-5p, mmu-miR-134-5p, mmu-miR-203-5p, mmu-miR-181b-5p, mmu-miR-501-3p, mmu-miR-362-5p, mmu-miR-9-5p, mmu-miR-29b-3p, mmu-miR-3078-5p, mmu-miR-1958, mmu-miR-1971, mmu-miR-194-5p, mmu-miR-1199-5p, mmu-miR-7234-5p, mmu-miR-329-3p, mmu-miR-449c-5p, mmu-miR-1943-5p, mmu-miR-1187,
mmu-miR-690, mmu-miR-3470a, mmu-miR-1942, mmu-miR-684, mmu-miR-7013-3p, mmu-miR-3073a-3p, mmu-miR-206-3p, mmu-miR-149-5p, mmu-miR-7a-5p, mmu-miR-329-5p, mmu-miR-3064-5p, mmu-miR-382-5p, mmu-miR-1981-5p, mmu-miR-340-5p, mmu-miR-3960, mmu-miR-1946a, mmu-miR-497a-5p, mmu-miR-190a-5p, mmu-miR-466q, mmu-miR-592-5p, mmu-miR-3093-3p, mmu-miR-1903, mmu-miR-26a-5p, mmu-miR-3074-2-3p, mmu-miR-376c-3p,
mmu-miR-3094-5p, mmu-miR-219a-5p, mmu-miR-466d-5p, mmu-miR-344d-3p, mmu-miR-5098, mmu-miR-188-5p, mmu-miR-467f, mmu-miR-181d-5p, mmu-miR-466l-5p, mmu-miR-10b-5p, mmu-miR-1912-3p, mmu-miR-3071-5p, mmu-miR-668-3p, mmu-miR-125a-3p, mmu-miR-155-3p, mmu-miR-185-5p, mmu-miR-758-3p, mmu-miR-3473d, mmu-miR-706, mmu-miR-491-5p, mmu-miR-337-3p, mmu-miR-344e-3p, mmu-miR-301b-3p, mmu-let-7b-5p, mmu-miR-509-5p,
mmu-miR-429-3p, mmu-miR-543-3p, mmu-miR-16-5p, mmu-miR-669k-3p, mmu-miR-181a-5p, mmu-miR-34c-5p, mmu-miR-362-3p, mmu-miR-709, mmu-miR-541-5p, mmu-miR-1904, mmu-miR-466a-5p, mmu-miR-24-3p, mmu-miR-3082-5p, mmu-miR-466i-5p, mmu-miR-669c-3p, mmu-miR-503-5p, mmu-miR-34a-5p, mmu-miR-338-5p, mmu-miR-702-3p, mmu-miR-466m-3p, mmu-miR-3085-3p, mmu-miR-139-5p, mmu-miR-5125, mmu-miR-466k, mmu-miR-1195,
mmu-miR-3105-5p, mmu-miR-495-3p, mmu-miR-3086-3p, mmu-miR-434-3p, mmu-miR-3105-3p, mmu-miR-129-1-3p, mmu-miR-297c-5p, mmu-miR-1930-5p, mmu-miR-323-3p, mmu-miR-143-5p, mmu-miR-199a-5p, mmu-miR-30e-5p, mmu-miR-26b-5p, mmu-miR-335-5p, mmu-miR-3470b, mmu-miR-762, mmu-miR-292a-5p, mmu-miR-717, mmu-miR-425-5p, mmu-miR-691, mmu-miR-129-2-3p, mmu-miR-539-5p, mmu-miR-15a-5p, mmu-miR-133a-3p, mmu-miR-677-5p,
mmu-miR-466p-5p, mmu-miR-546, mmu-miR-155-5p, mmu-miR-344-3p, mmu-miR-494-3p, mmu-miR-713, mmu-miR-223-3p, mmu-miR-759, mmu-miR-665-3p, mmu-miR-5135, mmu-miR-1896, mmu-miR-5101, mmu-miR-363-5p, mmu-miR-324-3p, mmu-miR-3069-5p, mmu-miR-1929-5p, mmu-miR-3084-3p, mmu-miR-1933-3p, mmu-miR-449a-5p, mmu-miR-680, mmu-miR-5113, mmu-miR-375-3p, mmu-miR-500-3p, mmu-miR-686, mmu-miR-1198-5p

microRNA set: nuclear membrane (GO:0031965)
